Transcription factor: NR6A1 (nuclear receptor subfamily 6 group A member 1)
Species: Homo sapiens
Database: ChEA3 tissue library, cervix
Content: genes co-expressed with the factor in samples of this tissue

Co-expressed genes (300):
FAM227A, PLCXD1, GSDMB, UBN2, SEC31B, ZNF589, EGFL8, RBM6, LMBR1L, SUGP2, RP4-800G7.2, RAB17, SPG7, ACVR2B, PRP4K, PRR14L, GOLGA2P5, ZFC3H1, RPL32P3, RNPC3, IFT172, DNHD1, STARD9, SETD5, PRDM15,
WDR59, ZNF558, ATP7B, SLC11A2, LRP5L, USP32P2, GGA1, OR4F21, TTLL3, L3MBTL1, GFOD1, TOP3B, MRPS25, RBM33, PIF1, HRK, ECHDC2, ZBTB25, NOM1, FNBP4, RSRP1, DGKE, CEP95, FOXL2NB, CPAP,
EP400P1, LUC7L3, CLCN2, AHSA2P, UNC13A, CEP43, MTERF2, MSH5, PILRB, NKTR, HPS4, TTF2, ZNF767P, CHD7, ATP6V0A1, ZBTB43, GALNT6, HYKK, FAM106A, CELF1, SLC2A11, GABRE, TRAF5, TTC17, STRC,
SEC14L4, PDE7A, CCDC66, CCDC40, ZDHHC23, SRSF5, UNC5CL, ZNF555, MUM1, LPIN1, CAMK2G, NAPB, PNPLA3, PDP2, HECW2, CDON, ACACB, ZYG11A, SCML1, ETNK1, MYLK3, ALG9, CCDC93, TBC1D24, ZNF623,
SMYD4, SS18L1, AL354822.1, AC026348.1, NEB, RP11-22B23.1, PI4KAP2, ZNF251, TLL1, ZNF8, GALT, SHOX2, PNISR, POLG2, CEP152, TNRC6B, STOX2, EZH2, DDX17, KIAA1958, FLVCR1, OR51B3P, PSMG4, ODF2L, FBXO44,
SRCIN1, RP11-526D8.7, FBXL2, LUC7L, DNAJC22, DENND4A, MRE11, SETD4, ZBTB5, STAG3L2, SLC60A2, EXPH5, ZNF714, ANKRD10, CCDC57, KMT2C, AOC2, BRWD1, ZNF587, SLITRK5, SYT15, PTBP2, MRNIP, ESYT3, GATD1,
ZNF169, CKMT1B, ATM, FANCD2, CHORDC1, RPS27P25, EML6, SLC1A3, SHPRH, ECEL1, CORO6, SYT17, PTGES3L, MBTD1, SAGE1, LHX4, UFD1, MAMDC2, NFE2L3P1, SLC5A3, EGF, SEC61A2, TRIM3, MAVS, DPY19L1P1,
CDK5RAP3, RP11-619A10.1, CKMT1A, LCLAT1, THOC2, LRRN2, PHC3, TMED4, DDX11, OR4G4P, HOXD10, TAS2R63P, SLC38A7, CTAGE3P, EFCAB5, CHRND, MTMR9LP, OTUD3, ADAT2, AC024937.6, SLC25A27, FSD1L, USP32P3, CCDC18, DBF4B,
VAMP1, CREBZF, SETD6, NAT9, MSS51, CARMIL3, ZBTB40, CCAR1, IRGQ, OTOG, CCDC144BP, GK5, PCF11, TAF1D, TAS2R6P, DHODH, COQ8A, ATXN2, ZNF557, TTC14, STAG3L5P, TSPO2, DDX12P, ZNF195, ELMOD3,
PRPF38B, WDR33, MRI1, WBP1LP8, TM2D1, SIK2, ZNF692, SNX18P1Y, TMEM68, ANKRD36, POMT2, CLHC1, ANKRD36B, EFHC1, FAM186B, TPCN1, CSPP1, SNAP25, PI4KAP1, PPP1R9A, NBPF8, ZNF831, DDHD1, SCAI, NR2C1,
AC092881.1, PLA2G6, ANKHD1, CCDC150, ITPR2, TIAL1, WDR27, PTCD2, TAS2R5, CLDN18, TAS2R20, ZSWIM6, CERS5, SORBS2, NEU3, SCO1, GPIHBP1, CNOT2, NSUN5P1, RBSN, FHIP1B, CCDC77, AFG3L1P, TRAPPC2, MPHOSPH9,
PIAS2, NPAP1, PNN, DDX51, NR2C2, RSRC2, RP5-875O13.7, LRP6, ZNF493, CPT1B, MAT2A, DRC2, TUT4, CRYZL1, CEACAMP1, CLCC1, HEMK1, ABCA5, PTCD3, RSKR, NUDT13, HCN3, TSC1, TCERG1, ARHGEF9
